Gene list: pdcd5
Organism: Homo sapiens
Source: Harmonizome dataset GeneRIF Biological Term Annotations
Set type: biological term
Association: gene-biological term associations from literature-supported statements describing functions of genes
Measurement: association by literature curation
programmed cell death 5. This gene encodes a protein that is upregulated during apoptosis where it translocates rapidly from the cytoplasm to the nucleus. The encoded protein may be an important regulator of K(lysine) acetyltransferase 5 (a protein involved in transcription, DNA damage response and cell cycle control) by inhibiting its proteasome-dependent degradation. Pseudogenes have been identified on chromosomes 5 and 12 [provided by RefSeq, Dec 2010] (NCBI Entrez Gene Database, 9141)

Genes (10):
- CCT2 (chaperonin containing TCP1 subunit 2)
- CSNK2A1 (casein kinase 2 alpha 1)
- KAT5 (lysine acetyltransferase 5)
- KLF9 (KLF transcription factor 9)
- PDCD5 (programmed cell death 5)
- RELA (RELA proto-oncogene, NF-kB subunit)
- TIMP2 (TIMP metallopeptidase inhibitor 2)
- TNF (tumor necrosis factor)
- TP53 (tumor protein p53)
- VHL (von Hippel-Lindau tumor suppressor)
